microRNA set: LCN1
Species: Homo sapiens
Database: miEAA, miRTarBase mature

microRNAs (1):
- hsa-miR-335-5p
